GATAD2B (GATA zinc finger domain containing 2B)
Homo sapiens, ChEA3, GTEx co-expression library

Content: the 300 genes whose expression follows the factor's most closely across GTEx samples

Co-expressed genes (300):
RLF, CRTC2, KAT6A, CARD19, GTPBP1, RICTOR, RSBN1, ATG2A, MTMR3, C9orf72, TBC1D25, RELT, YY1AP1, FAM13A-AS1, ARAP1-AS2, EOMES, CNOT6L, CYTIP, ZNF394, STK10, NRF1, POU2F1, NFKBID, POU5F1P3, RC3H1,
BRAF, SYTL3, TMCO1, INE1, MAP3K2, PIK3IP1-DT, ELL, H2BC18, PHF12, CLK3, PCIF1, SEMA3F-AS1, PHF21A, H1-3, HCAR3, TNRC6B, PYHIN1, ZNF586, FMNL1, YPEL3, LYST, RASA2, BBC3, AGO2, USP4,
SLA2, PAG1, ARPC1A, PXN-AS1, SLC2A3, AXIN1, EMSY, H1-4, BACH2, TBX21, CD247, LCP2, TNFRSF1B, OSM, CD96, KCNA3, CCDC88B, SH2B2, HCAR2, SLC15A4, RNF111, CD7, FCAR, RNF166, SNORD10,
GPCPD1, SH2D1B, TXK, ZNF276, HYPK, SH2D2A, USP3, MXD1, RBM22, KLRD1, CD300A, FOXJ2, BICRA, SAMD3, LINC00173, HECA, NOD2, PRKD2, HLA-B, TLE3, JARID2, SH2D1A, SPSB3, HBA2, DENND3,
KLRB1, FNIP1, ZAP70, H2AC20, NPAT, REL, RNASEK, GZMM, CREBRF, PLAUR, HYCC2, HCST, ITK, SNORD89, TREM1, NCR1, KLRK1, TIGIT, UBALD2, KMT5C, TAGAP, TNFRSF18, HBB, KIR3DX1, RAB44,
CXCR4, CD244, FCRL6, CD300E, LSP1, SMG1P3, ANXA2R, SHISAL2A, MATN1-AS1, GZMB, CCDC22, NLRP3, IL2RG, PIK3R5, NCR3, FASLG, PCED1B-AS1, CDKN1B, PLEK, CCR4, LY9, RUNX3, MAP2K7, PRR14, KLRF1,
ANKLE1, ANKRD44, LY6G5B, DHX34, ARL4C, TRAT1, ZBP1, SART1, TET2, KLRC4, PILRA, CNOT2, GNA13, CD40LG, GRAP2, FCHO1, LCK, PATL2, ADAM8, CTSW, KIR2DL4, SAFB, ITGAL, CD5, ARRB2,
ARHGAP26, SNORD35B, SMCHD1, ARHGAP45, H2BC20P, C5AR1, IL12RB1, MEFV, PRF1, RAPGEF6, ADGRG3, AGTPBP1, IL16, USF1, DEDD2, CACNA1C-AS2, STK4, STAT5B, KCND1, RASGRP1, NINJ1, PRDM10, CD99P1, SUMO4, KIR3DL2,
AOAH, MAP1LC3B2, ARID4A, SLFN12L, CTC1, KDM7A, ASTL, CXorf38, H2AC21, INPP5D, RUBCNL, MAX, DCP2, RNF113A, NKG7, ICOS, CD6, H2BC4, ZRSR2, PATL1, ZNF506, CFLAR-AS1, DENND1C, HLA-DQB1-AS1, HSPBAP1,
AGO4, CIRSR, BRD4, TSPAN32, ZNF143, DOK2, TMIGD2, PIAS1, EPB41, KIR2DL3, RHOF, LINC01678, MYO1G, CD300LB, BRWD3, SP2, TSPOAP1-AS1, BTG1, NR2C2, ARL1, SMIM15, H3C4, HBD, WIPF1, UBR5-DT,
APRG1, RRN3P2, ACAP1, UBASH3A, XRN1, PMS2P3, PXT1, FBXW4P1, UBR2, PIP4P1, INTS4, KLRG1, BTN2A2, AKNA, TRIM62, PRAM1, ANKZF1, RAC2, DOLK, CD3E, GP1BA, RHBDF2, TESK2, TMX2, CWF19L1,
CARINH, RASAL3, ITGB2-AS1, KIR3DL1, MAP4K2, GZMH, ITGAX, RIPOR2, PADI4, TRAF6, XCL2, TOP3A, TMEM14C, R3HDM4, LRFN1, OGFR, ANKRD13D, FYB1, GMEB1, USP15, CEACAM3, KMT2E, MPIG6B, WAS, HSH2D
